Organism: Mus musculus
Source: Gene Ontology annotations
Aspect: biological process
Evidence codes: IEA electronic annotation; ISO sequence orthology; ISS sequence or structural similarity

Genes annotated directly (6):
- Ubb (ubiquitin B): involved in, IEA; ISO
- Pdcd6 (programmed cell death 6): involved in, ISS; IEA; ISO
- Pef1 (penta-EF hand domain containing 1): involved in, ISS; IEA; ISO
- Birc2 (baculoviral IAP repeat-containing 2): involved in, IEA; ISO
- Fancm (Fanconi anemia, complementation group M): involved in, IEA; ISO
- Tsg101 (tumor susceptibility gene 101): involved in, ISO

GO term: positive regulation of protein monoubiquitination
Any process that activates or increases the frequency, rate or extent of protein monoubiquitination.
Identifier: GO:1902527
Synonyms: positive regulation of protein monoubiquitinylation; positive regulation of protein monoubiquitylation; up regulation of protein monoubiquitination; up regulation of protein monoubiquitinylation; up regulation of protein monoubiquitylation; up-regulation of protein monoubiquitination
Parent terms: is a positive regulation of protein ubiquitination; is a regulation of protein monoubiquitination
Regulates: positively regulates protein monoubiquitination
